Organism: Rattus norvegicus
Source: Gene Ontology annotations
Aspect: biological process
Evidence codes: IBA biological aspect of ancestor; IEA electronic annotation; ISO sequence orthology

Genes annotated directly (2):
- Mfsd12 (major facilitator superfamily domain containing 12): involved in, IBA; IEA; ISO
- Tbx2 (T-box transcription factor 2): acts upstream of negative effect, ISO

Further genes annotated to more specific terms (1):
Grk3

GO term: pigment metabolic process involved in pigmentation
The chemical reactions and pathways involving a pigment, any general or particular coloring matter in living organisms, resulting in the deposition or aggregation of pigment in an organism, tissue or cell.
Identifier: GO:0043474
Parent terms: is a pigment metabolic process; part of pigmentation
Child terms with annotated genes: pigment metabolic process involved in developmental pigmentation (1)
